# NGFR

Organism: Homo sapiens
Source: miEAA, miRTarBase mature

microRNAs (51):
- hsa-miR-608
- hsa-miR-4441
- hsa-miR-2392
- hsa-miR-6516-5p
- hsa-miR-4723-5p
- hsa-miR-1321
- hsa-miR-1972
- hsa-miR-4728-5p
- hsa-miR-6511b-5p
- hsa-miR-4665-5p
- hsa-miR-6507-3p
- hsa-miR-6883-5p
- hsa-miR-7110-5p
- hsa-miR-7113-5p
- hsa-miR-4747-5p
- hsa-miR-6752-5p
- hsa-miR-6811-5p
- hsa-miR-3978
- hsa-miR-6870-5p
- hsa-miR-6785-5p
- hsa-miR-4270
- hsa-miR-5010-5p
- hsa-miR-6722-3p
- hsa-miR-6732-5p
- hsa-miR-4525
- hsa-miR-363-5p
- hsa-miR-7111-5p
- hsa-miR-4756-5p
- hsa-miR-1909-3p
- hsa-miR-3605-5p
- hsa-miR-149-3p
- hsa-miR-6754-5p
- hsa-miR-296-5p
- hsa-miR-6825-5p
- hsa-miR-6842-5p
- hsa-miR-5196-5p
- hsa-miR-6894-5p
- hsa-miR-3179
- hsa-miR-6745
- hsa-miR-335-5p
- hsa-miR-1275
- hsa-miR-7106-5p
- hsa-miR-4651
- hsa-miR-625-5p
- hsa-miR-3202
- hsa-miR-4739
- hsa-miR-9500
- hsa-miR-6836-5p
- hsa-miR-5698
- hsa-miR-6132
- hsa-miR-133a-3p
